# NAD-dependent histone deacetylase activity (GO:0017136)

Organism: Mus musculus
Source: miEAA, GO Annotations indirect mature

microRNAs (14):
- mmu-miR-495-3p
- mmu-miR-7b-5p
- mmu-miR-9-5p
- mmu-miR-204-5p
- mmu-miR-29b-3p
- mmu-miR-146b-5p
- mmu-miR-200a-3p
- mmu-miR-217-5p
- mmu-miR-1192
- mmu-miR-138-5p
- mmu-miR-199a-5p
- mmu-miR-22-3p
- mmu-miR-195a-5p
- mmu-miR-34a-5p
